microRNA set: fibrillar center (GO:0001650) (part 2 of 2)
Species: Homo sapiens
Database: miEAA, GO Annotations indirect mature

microRNAs, continued:
hsa-miR-4531, hsa-miR-5585-5p, hsa-miR-3606-5p, hsa-miR-642b-3p, hsa-miR-326, hsa-miR-6814-5p, hsa-miR-3942-3p, hsa-miR-4653-5p, hsa-miR-4518, hsa-miR-4520-2-3p, hsa-miR-4691-5p, hsa-miR-6069, hsa-miR-24-1-5p, hsa-miR-548e-5p, hsa-miR-1178-5p, hsa-miR-138-2-3p, hsa-miR-7152-5p, hsa-miR-3163, hsa-miR-221-5p, hsa-miR-376b-3p, hsa-miR-3646, hsa-miR-369-5p, hsa-miR-1267, hsa-miR-648, hsa-miR-188-3p,
hsa-miR-6892-5p, hsa-miR-6792-5p, hsa-let-7f-1-3p, hsa-miR-608, hsa-miR-4524b-3p, hsa-miR-7155-5p, hsa-miR-548a-3p, hsa-miR-5187-3p, hsa-miR-6818-3p, hsa-miR-548b-5p, hsa-miR-4537, hsa-miR-640, hsa-miR-214-3p, hsa-miR-302c-5p, hsa-miR-548ao-5p, hsa-miR-802, hsa-miR-892a, hsa-miR-4431, hsa-miR-8060, hsa-miR-4706, hsa-miR-548ay-3p, hsa-miR-3150a-5p, hsa-miR-5088-5p, hsa-miR-1265, hsa-miR-6730-3p,
hsa-miR-4731-5p, hsa-miR-660-3p, hsa-miR-3160-3p, hsa-miR-330-3p, hsa-miR-4316, hsa-miR-185-5p, hsa-miR-4428, hsa-miR-1303, hsa-miR-6133, hsa-miR-2117, hsa-miR-6772-3p, hsa-miR-3194-5p, hsa-let-7f-2-3p, hsa-miR-33a-3p, hsa-miR-4751, hsa-miR-4797-3p, hsa-miR-6771-5p, hsa-miR-4749-5p, hsa-miR-548au-3p, hsa-miR-137-3p, hsa-miR-5581-5p, hsa-miR-619-5p, hsa-miR-365b-5p, hsa-miR-1287-5p, hsa-miR-520g-3p,
hsa-miR-3663-5p, hsa-miR-208b-3p, hsa-miR-488-5p, hsa-miR-6864-3p, hsa-miR-4313, hsa-miR-6813-5p, hsa-miR-4659a-3p, hsa-miR-937-5p, hsa-miR-506-5p, hsa-miR-877-3p, hsa-miR-4635, hsa-miR-4670-3p, hsa-miR-3677-5p, hsa-miR-1275, hsa-miR-4713-3p, hsa-miR-592, hsa-miR-6838-3p, hsa-miR-4488, hsa-miR-4659b-5p, hsa-miR-625-5p, hsa-miR-616-3p, hsa-miR-6828-3p, hsa-miR-34c-5p, hsa-miR-194-3p, hsa-miR-4477b,
hsa-miR-4495, hsa-miR-527, hsa-miR-4456, hsa-miR-1255a, hsa-miR-4450, hsa-miR-4435, hsa-miR-3128, hsa-miR-6746-3p, hsa-miR-4738-3p, hsa-miR-7113-3p, hsa-miR-769-5p, hsa-miR-4433a-3p, hsa-miR-6744-3p, hsa-miR-491-3p, hsa-miR-4522, hsa-miR-4745-5p, hsa-miR-146a-5p, hsa-miR-1197, hsa-miR-7843-5p, hsa-miR-6783-5p, hsa-miR-6836-5p, hsa-miR-6871-5p, hsa-miR-4505, hsa-miR-5697, hsa-miR-6516-3p,
hsa-miR-4292, hsa-miR-1255b-2-3p, hsa-miR-4649-3p, hsa-miR-6793-3p, hsa-miR-5583-5p, hsa-miR-487a-3p, hsa-miR-4502, hsa-miR-548g-5p, hsa-miR-190b-5p, hsa-miR-6771-3p, hsa-miR-3920, hsa-miR-4474-5p, hsa-miR-514b-5p, hsa-miR-3139, hsa-miR-3619-3p, hsa-miR-6079, hsa-miR-624-5p, hsa-miR-363-3p, hsa-miR-3125, hsa-miR-6893-5p, hsa-miR-6507-3p, hsa-miR-101-5p, hsa-miR-4712-3p, hsa-miR-6086, hsa-miR-4303,
hsa-miR-6760-5p, hsa-miR-6780b-3p, hsa-miR-541-3p, hsa-miR-4643, hsa-miR-376a-2-5p, hsa-miR-4690-3p, hsa-miR-195-3p, hsa-miR-518f-5p, hsa-miR-302b-5p, hsa-miR-6819-3p, hsa-miR-6780a-5p, hsa-miR-5189-5p, hsa-miR-6835-3p, hsa-miR-6865-3p, hsa-miR-615-3p, hsa-miR-520f-3p, hsa-miR-141-3p, hsa-miR-1298-3p, hsa-miR-8087, hsa-miR-15a-5p, hsa-miR-665, hsa-miR-603, hsa-miR-452-5p, hsa-miR-6779-5p, hsa-miR-4659b-3p,
hsa-miR-6769b-3p, hsa-miR-1252-3p, hsa-miR-892b, hsa-miR-4697-5p, hsa-miR-6875-3p, hsa-miR-4688, hsa-miR-6739-5p, hsa-miR-4666a-3p, hsa-miR-513b-5p, hsa-miR-4741, hsa-let-7a-3p, hsa-miR-6720-5p, hsa-miR-122-5p, hsa-miR-4799-5p, hsa-miR-519e-5p, hsa-miR-30e-3p, hsa-miR-4458, hsa-miR-5010-3p, hsa-miR-584-5p, hsa-miR-3664-3p, hsa-miR-499a-3p, hsa-miR-365a-5p, hsa-miR-4451, hsa-miR-142-5p, hsa-miR-6742-3p,
hsa-miR-100-5p, hsa-miR-3119, hsa-miR-6757-5p, hsa-miR-4486, hsa-miR-6764-5p, hsa-miR-4786-5p, hsa-miR-4492, hsa-miR-513a-3p, hsa-miR-6504-5p, hsa-miR-214-5p, hsa-miR-3616-5p, hsa-miR-4780, hsa-miR-4302, hsa-miR-4526, hsa-miR-2682-5p, hsa-miR-1255b-5p, hsa-miR-618, hsa-miR-6812-5p, hsa-miR-6738-3p, hsa-miR-301b-3p, hsa-miR-296-3p, hsa-miR-1292-3p, hsa-miR-135a-5p, hsa-miR-378a-5p, hsa-miR-6764-3p,
hsa-miR-663b, hsa-miR-93-5p, hsa-miR-98-3p, hsa-miR-182-5p, hsa-miR-3154, hsa-miR-3942-5p, hsa-miR-7976, hsa-miR-19a-3p, hsa-miR-7854-3p, hsa-miR-630, hsa-miR-5187-5p, hsa-miR-548an, hsa-miR-216b-5p, hsa-miR-3926, hsa-miR-1911-3p, hsa-miR-4325, hsa-miR-6847-5p, hsa-miR-181a-2-3p, hsa-miR-518c-5p, hsa-miR-4699-5p, hsa-miR-1915-3p, hsa-miR-6077, hsa-miR-202-5p, hsa-miR-2467-3p, hsa-miR-324-5p,
hsa-miR-4781-3p, hsa-miR-4724-5p, hsa-miR-548h-5p, hsa-miR-4469, hsa-miR-302c-3p, hsa-miR-6742-5p, hsa-miR-450b-3p, hsa-miR-4736, hsa-miR-4477a, hsa-miR-5009-5p, hsa-miR-144-3p, hsa-miR-411-3p, hsa-miR-654-5p, hsa-miR-2355-5p, hsa-miR-4761-3p, hsa-miR-421, hsa-miR-4716-3p, hsa-miR-147a, hsa-miR-7515, hsa-miR-3148, hsa-miR-3157-3p, hsa-miR-9-5p, hsa-miR-3188, hsa-miR-367-5p, hsa-miR-4789-5p,
hsa-miR-6827-5p, hsa-miR-548p, hsa-miR-1228-3p, hsa-miR-3675-5p, hsa-miR-4726-3p, hsa-miR-6818-5p, hsa-miR-4498, hsa-miR-4746-3p, hsa-miR-374b-3p, hsa-miR-554, hsa-miR-1227-3p, hsa-miR-4790-3p, hsa-miR-520d-3p, hsa-miR-6869-5p, hsa-miR-6870-3p, hsa-miR-544b, hsa-miR-1279, hsa-miR-208b-5p, hsa-miR-200c-3p, hsa-miR-3660, hsa-miR-3140-3p, hsa-miR-3921, hsa-let-7c-3p, hsa-miR-134-5p, hsa-miR-6511a-3p,
hsa-miR-15a-3p, hsa-miR-409-3p, hsa-miR-4640-5p, hsa-miR-299-5p, hsa-miR-4758-3p, hsa-miR-6887-3p, hsa-miR-4775, hsa-miR-644a, hsa-let-7a-2-3p, hsa-miR-181d-3p, hsa-miR-486-3p, hsa-miR-8061, hsa-miR-612, hsa-miR-567, hsa-miR-4279, hsa-miR-6783-3p, hsa-miR-651-5p, hsa-miR-548ay-5p, hsa-miR-4714-5p, hsa-miR-6889-5p, hsa-miR-1273h-5p, hsa-miR-5580-3p, hsa-miR-1285-5p, hsa-miR-875-5p, hsa-miR-4330,
hsa-miR-6511b-3p, hsa-miR-302f, hsa-miR-8084, hsa-miR-3187-5p, hsa-miR-8062, hsa-miR-500b-5p, hsa-miR-4294, hsa-miR-8070, hsa-miR-624-3p, hsa-miR-4632-5p, hsa-miR-20a-5p, hsa-miR-4667-3p, hsa-miR-211-5p, hsa-miR-362-5p, hsa-miR-3189-5p, hsa-miR-5685, hsa-miR-377-5p, hsa-miR-203b-3p, hsa-miR-548aw, hsa-miR-4324, hsa-miR-181b-5p, hsa-miR-30b-3p, hsa-miR-6735-3p, hsa-miR-4529-3p, hsa-miR-4727-5p,
hsa-miR-8081, hsa-miR-4685-3p, hsa-miR-302d-5p, hsa-miR-548at-3p, hsa-miR-513c-5p, hsa-miR-3651, hsa-miR-6837-5p, hsa-miR-4720-3p, hsa-miR-4441, hsa-miR-6847-3p, hsa-miR-5704, hsa-miR-6727-3p, hsa-let-7g-3p, hsa-miR-4448, hsa-miR-7156-5p, hsa-miR-526b-3p, hsa-miR-4691-3p, hsa-miR-361-3p, hsa-miR-6858-3p, hsa-miR-1252-5p, hsa-miR-4524b-5p, hsa-miR-3689b-3p, hsa-miR-936, hsa-miR-8086, hsa-miR-298,
hsa-miR-6877-5p, hsa-miR-548av-3p, hsa-miR-6895-3p, hsa-miR-7111-3p, hsa-miR-25-5p, hsa-miR-1298-5p, hsa-miR-6833-3p, hsa-miR-6740-5p, hsa-miR-3685, hsa-miR-28-5p, hsa-miR-606, hsa-miR-586, hsa-miR-4286, hsa-miR-3157-5p, hsa-miR-4646-3p, hsa-miR-6088, hsa-miR-5739, hsa-miR-374c-5p, hsa-miR-4496, hsa-miR-4422, hsa-miR-3179, hsa-miR-6722-5p, hsa-miR-3611, hsa-miR-1343-5p, hsa-miR-3650,
hsa-miR-409-5p, hsa-miR-27a-3p, hsa-miR-106b-3p, hsa-miR-6805-3p, hsa-miR-424-5p, hsa-miR-6501-5p, hsa-miR-4720-5p, hsa-miR-24-2-5p, hsa-miR-3613-3p, hsa-miR-4764-5p, hsa-miR-548ap-5p, hsa-miR-8078, hsa-miR-4261, hsa-miR-7852-3p, hsa-miR-7109-5p, hsa-miR-4794, hsa-miR-3190-3p, hsa-miR-4781-5p, hsa-miR-6737-5p, hsa-miR-365a-3p, hsa-miR-3606-3p, hsa-miR-548n, hsa-miR-4649-5p, hsa-miR-143-5p, hsa-miR-1193,
hsa-miR-4760-5p, hsa-miR-3938, hsa-miR-4650-3p, hsa-miR-6806-5p, hsa-miR-4766-3p, hsa-miR-127-5p, hsa-miR-98-5p, hsa-miR-6754-5p, hsa-miR-6797-5p, hsa-miR-21-5p, hsa-miR-4789-3p, hsa-miR-5787, hsa-miR-374a-5p, hsa-miR-4259, hsa-miR-524-5p, hsa-miR-548az-3p, hsa-miR-642a-3p, hsa-miR-5696, hsa-miR-6849-5p, hsa-miR-340-5p, hsa-miR-3619-5p, hsa-miR-1269b, hsa-miR-3674, hsa-miR-1206, hsa-miR-548ae-3p,
hsa-miR-5087, hsa-miR-7113-5p, hsa-miR-376c-3p, hsa-miR-758-3p, hsa-miR-3929, hsa-miR-153-3p, hsa-miR-548aj-5p, hsa-miR-1199-5p, hsa-miR-548bb-5p, hsa-miR-488-3p, hsa-miR-155-5p, hsa-miR-6074, hsa-miR-4733-5p, hsa-miR-4291, hsa-miR-4803, hsa-miR-3681-3p, hsa-miR-1246, hsa-miR-548as-3p, hsa-miR-3658, hsa-miR-6804-3p, hsa-miR-7159-3p, hsa-miR-1914-3p, hsa-miR-7-2-3p, hsa-miR-4692, hsa-miR-4685-5p,
hsa-miR-6820-3p, hsa-miR-1538, hsa-miR-133b, hsa-miR-6870-5p, hsa-miR-4651, hsa-miR-6733-5p, hsa-miR-4664-3p, hsa-miR-146a-3p, hsa-miR-1258, hsa-miR-6852-3p, hsa-miR-4768-5p, hsa-miR-582-3p, hsa-miR-143-3p, hsa-miR-3664-5p, hsa-miR-17-3p, hsa-miR-6769a-5p, hsa-miR-6508-3p, hsa-miR-7160-3p, hsa-miR-6894-3p, hsa-miR-3156-5p, hsa-miR-623, hsa-miR-92b-5p, hsa-miR-6823-5p, hsa-miR-922, hsa-miR-335-3p,
hsa-miR-548aj-3p, hsa-miR-150-5p, hsa-miR-145-3p, hsa-miR-4644, hsa-miR-4701-3p, hsa-miR-4311, hsa-miR-485-3p, hsa-miR-181d-5p, hsa-miR-4290, hsa-miR-6799-5p, hsa-miR-4665-5p, hsa-miR-1296-5p, hsa-miR-3614-5p, hsa-miR-18a-3p, hsa-miR-4534, hsa-miR-6752-3p, hsa-miR-6892-3p, hsa-miR-939-5p, hsa-miR-5197-3p, hsa-miR-579-3p, hsa-miR-106a-5p, hsa-miR-4689, hsa-miR-6888-5p, hsa-miR-599, hsa-miR-455-5p,
hsa-miR-3692-5p, hsa-miR-548x-5p, hsa-miR-6741-3p, hsa-miR-337-3p, hsa-miR-647, hsa-miR-6510-3p, hsa-miR-3151-5p, hsa-miR-6794-5p, hsa-miR-5007-5p, hsa-miR-4446-5p, hsa-miR-4710, hsa-miR-6729-5p, hsa-miR-4730, hsa-miR-4447, hsa-miR-5586-3p, hsa-miR-6736-5p, hsa-miR-190a-5p, hsa-miR-132-3p, hsa-miR-5690, hsa-miR-217-5p, hsa-miR-155-3p, hsa-miR-1226-5p, hsa-miR-378j, hsa-miR-4438, hsa-miR-3912-5p,
hsa-miR-1205, hsa-miR-129-5p, hsa-miR-3064-3p, hsa-miR-499b-5p, hsa-miR-8069, hsa-miR-1-3p, hsa-miR-549a-3p, hsa-miR-15b-5p, hsa-miR-4753-5p, hsa-miR-153-5p, hsa-miR-329-5p, hsa-let-7d-5p, hsa-miR-539-3p, hsa-miR-1251-3p, hsa-miR-518e-5p, hsa-miR-6863, hsa-miR-1207-5p, hsa-miR-10a-5p, hsa-miR-4494, hsa-miR-4470, hsa-miR-3691-3p, hsa-miR-548av-5p, hsa-miR-2110, hsa-miR-20b-5p, hsa-miR-6512-3p,
hsa-miR-3074-3p, hsa-miR-6132, hsa-miR-3529-3p, hsa-miR-450b-5p, hsa-miR-4672, hsa-miR-3117-3p, hsa-miR-4746-5p, hsa-miR-1272, hsa-miR-6825-5p, hsa-miR-6866-3p, hsa-miR-182-3p, hsa-miR-4297, hsa-miR-1182, hsa-miR-550b-2-5p, hsa-miR-455-3p, hsa-miR-889-5p, hsa-miR-542-3p, hsa-miR-548ax, hsa-miR-342-3p, hsa-miR-4777-3p, hsa-miR-373-5p, hsa-miR-4282, hsa-miR-6131, hsa-miR-23a-3p, hsa-miR-6831-3p,
hsa-miR-4487, hsa-miR-6736-3p, hsa-miR-6762-5p, hsa-miR-4500, hsa-miR-8073, hsa-miR-302e, hsa-miR-380-5p, hsa-miR-3151-3p, hsa-miR-4284, hsa-miR-6815-5p, hsa-miR-6798-5p, hsa-miR-6777-3p, hsa-miR-450a-2-3p, hsa-miR-1247-3p, hsa-miR-6810-3p, hsa-miR-6832-3p, hsa-miR-3065-3p, hsa-miR-3690, hsa-miR-887-5p, hsa-miR-6514-3p, hsa-miR-4301, hsa-miR-6817-3p, hsa-miR-5588-3p, hsa-miR-6743-5p, hsa-miR-563,
hsa-miR-218-2-3p, hsa-miR-4443, hsa-miR-6786-5p, hsa-miR-4762-3p, hsa-miR-6876-5p, hsa-miR-6883-5p, hsa-miR-3150b-5p, hsa-miR-4747-3p, hsa-miR-6791-5p, hsa-miR-510-5p, hsa-miR-25-3p, hsa-miR-4645-3p, hsa-miR-8065, hsa-miR-3666, hsa-miR-6811-3p, hsa-miR-548y, hsa-miR-6721-5p, hsa-miR-3074-5p, hsa-miR-4756-3p, hsa-miR-519c-5p, hsa-let-7b-5p, hsa-miR-6501-3p, hsa-miR-6780b-5p, hsa-miR-5590-5p, hsa-miR-6756-3p,
hsa-miR-378c, hsa-miR-4679, hsa-miR-4739, hsa-miR-5694, hsa-miR-3190-5p, hsa-miR-449c-3p, hsa-miR-548t-5p, hsa-miR-4274, hsa-miR-301a-5p, hsa-miR-5194, hsa-miR-762, hsa-miR-548aq-5p, hsa-miR-6510-5p, hsa-miR-590-3p, hsa-miR-148b-3p, hsa-miR-219b-5p, hsa-miR-1912-3p, hsa-miR-4785, hsa-miR-504-3p, hsa-miR-6829-5p, hsa-miR-5047, hsa-miR-4763-5p, hsa-miR-30d-3p, hsa-miR-4473, hsa-miR-4796-3p,
hsa-miR-5011-5p, hsa-miR-874-3p, hsa-miR-301b-5p, hsa-miR-210-3p, hsa-miR-4471, hsa-miR-4777-5p, hsa-miR-151a-5p, hsa-miR-373-3p, hsa-miR-6807-5p, hsa-miR-7-1-3p, hsa-miR-622, hsa-miR-3175, hsa-miR-6778-5p, hsa-miR-604, hsa-miR-8076, hsa-miR-1305, hsa-miR-221-3p, hsa-miR-4482-3p, hsa-miR-3935, hsa-miR-367-3p, hsa-miR-4521, hsa-miR-4251, hsa-miR-377-3p, hsa-miR-1468-3p, hsa-miR-4501,
hsa-miR-3153, hsa-miR-4717-3p, hsa-miR-154-3p, hsa-miR-4731-3p, hsa-miR-3927-5p, hsa-miR-4525, hsa-miR-7847-3p, hsa-miR-6752-5p, hsa-miR-33a-5p, hsa-miR-3156-3p, hsa-miR-6852-5p, hsa-miR-3170, hsa-miR-551b-5p, hsa-miR-4478, hsa-miR-3182, hsa-miR-7153-5p, hsa-miR-548h-3p, hsa-miR-1911-5p, hsa-miR-4308, hsa-miR-6763-5p, hsa-miR-3137, hsa-miR-4695-5p, hsa-miR-4802-5p, hsa-miR-211-3p, hsa-miR-4734,
hsa-miR-570-3p, hsa-miR-216a-5p, hsa-miR-550a-3-5p, hsa-miR-548ab, hsa-miR-676-5p, hsa-miR-4305, hsa-miR-523-5p, hsa-miR-6073, hsa-miR-30d-5p, hsa-miR-1229-5p, hsa-miR-410-3p, hsa-miR-626, hsa-miR-7150, hsa-miR-8058, hsa-miR-7974, hsa-miR-4512, hsa-miR-3686, hsa-miR-4533, hsa-miR-588, hsa-miR-1264, hsa-miR-548d-5p, hsa-miR-6715b-3p, hsa-miR-6514-5p, hsa-miR-4295, hsa-miR-764,
hsa-miR-4784, hsa-miR-6782-5p, hsa-miR-5586-5p, hsa-miR-573, hsa-miR-767-5p, hsa-miR-8089, hsa-miR-6868-3p, hsa-miR-548al, hsa-miR-3183, hsa-miR-8085, hsa-miR-3133, hsa-miR-4499, hsa-miR-6855-5p, hsa-miR-3065-5p, hsa-miR-493-5p, hsa-miR-6873-3p, hsa-miR-641, hsa-miR-3688-3p, hsa-miR-6826-3p, hsa-miR-382-5p, hsa-miR-4795-5p, hsa-miR-3173-3p, hsa-miR-580-5p, hsa-miR-1296-3p, hsa-miR-3913-5p,
hsa-miR-6862-3p, hsa-miR-4481, hsa-miR-1321, hsa-miR-4539, hsa-miR-188-5p, hsa-miR-5008-5p, hsa-miR-4700-5p, hsa-miR-206, hsa-miR-3196, hsa-miR-593-3p, hsa-miR-187-5p, hsa-miR-19b-3p, hsa-miR-3064-5p, hsa-miR-454-3p, hsa-miR-4633-5p, hsa-miR-4328, hsa-miR-1185-2-3p, hsa-miR-4472, hsa-miR-548ah-3p, hsa-miR-548s, hsa-miR-6715b-5p, hsa-miR-6844, hsa-miR-186-3p, hsa-miR-3689a-3p, hsa-miR-889-3p,
hsa-miR-4503, hsa-miR-4263, hsa-miR-302d-3p, hsa-miR-646, hsa-miR-502-3p, hsa-miR-6772-5p, hsa-miR-30c-1-3p, hsa-miR-212-5p, hsa-miR-611, hsa-miR-545-3p, hsa-miR-129-1-3p, hsa-miR-4517, hsa-miR-6509-3p, hsa-miR-8052, hsa-miR-4253, hsa-miR-548as-5p, hsa-miR-130a-5p, hsa-miR-149-5p, hsa-miR-197-5p, hsa-miR-6777-5p, hsa-miR-383-3p, hsa-miR-5186, hsa-miR-6749-5p, hsa-miR-6127, hsa-miR-548e-3p,
hsa-miR-6781-3p, hsa-miR-7110-3p, hsa-miR-6741-5p, hsa-miR-6849-3p, hsa-miR-5699-5p, hsa-miR-20b-3p, hsa-miR-627-3p, hsa-miR-578, hsa-miR-498-5p, hsa-miR-1248, hsa-miR-215-3p, hsa-miR-2114-3p, hsa-miR-550a-3p, hsa-miR-557, hsa-miR-4423-3p, hsa-miR-4660, hsa-miR-653-5p, hsa-miR-6786-3p, hsa-miR-5588-5p, hsa-miR-4276, hsa-miR-505-3p, hsa-miR-7977, hsa-miR-6821-3p, hsa-miR-888-3p, hsa-miR-620,
hsa-miR-4680-3p, hsa-miR-1343-3p, hsa-miR-1260a, hsa-miR-532-5p, hsa-miR-6876-3p, hsa-miR-6081, hsa-miR-4696, hsa-miR-30c-2-3p, hsa-miR-6747-3p, hsa-miR-3620-3p, hsa-miR-4774-5p, hsa-miR-4271, hsa-miR-302a-5p, hsa-miR-1233-5p, hsa-miR-590-5p, hsa-miR-548f-5p, hsa-miR-668-3p
